# GO0055007 cardiac muscle cell differentiation

Organism: Rattus norvegicus
Source: miEAA, miRWalk GO mature

microRNAs (5):
rno-miR-9a-5p, rno-miR-29b-3p, rno-miR-1-3p, rno-miR-145-5p, rno-miR-124-3p
